short cochlear hair cell stereocilia
Mus musculus (genes given as human orthologs), Harmonizome dataset MPO Gene-Phenotype Associations

reduced length of the nonmotile, actin-filled specialized microvilli (stereocilia) which are normally arrayed on cochlear inner and outer hair cells (Mammalian Phenotype Ontology, MP_0004524)

Link: http://www.informatics.jax.org/searches/Phat.cgi?id=MP:0004524
Set type: phenotype
Association: gene-phenotype associations from phenotyping studies of knockout mice
Measurement: association by various assays depending on phenotype

Genes (11):
- MYO15A (myosin XVA)
- PTPRQ (protein tyrosine phosphatase receptor type Q)
- PCDH15 (protocadherin related 15)
- ESPN (espin)
- GFI1 (growth factor independent 1 transcriptional repressor)
- WHRN (whirlin)
- MYO7A (myosin VIIA)
- EPS8L2 (EPS8 signaling adaptor L2)
- EPS8 (EGFR pathway substrate 8, signaling adaptor)
- GRXCR1 (glutaredoxin and cysteine rich domain containing 1)
- RDX (radixin)
